GO term: biotin import across plasma membrane
Species: Bos taurus
Database: Gene Ontology annotations
Description: The directed movement of biotin from outside of a cell, across the plasma membrane and into the cytosol.
Identifier: GO:1905135
Synonyms: biotin import into cell
Parent terms: is a biotin transport; is a vitamin transmembrane transport; is a import across plasma membrane; is a carboxylic acid transmembrane transport
Aspect: biological process
Evidence codes: IEA electronic annotation

Genes annotated directly (2):
- SLC27A1 (solute carrier family 27 member 1): involved in, IEA
- SLC5A6 (solute carrier family 5 member 6): involved in, IEA
